Organism: Rattus norvegicus (genes given as human orthologs)
Source: Harmonizome dataset MoTrPAC Rat Endurance Exercise Training
Set type: tissue sample
Association: gene-tissue sample association by differential expression of gene across tissue samples
Measurement: gene expression by RNA-seq

High expression (85):
ZFP82, WNT6, BMP7, TLR5, ABI3BP, REC8, PTGDS, COLEC12, RANBP3L, MPZ, MRGPRF, MS4A14, MTRR, IL17RE, ZBTB42, KCNQ4, SLC6A12, KRT23, OGN, CDSN, NSMCE2, TREML2, BNIP2, KCNV2, NGF,
RUNX3, FRK, KCNJ13, MAPK13, CFTR, CD300E, LRRC17, TMEM179B, GFUS, HS3ST3B1, ISOC1, BMP6, CIROP, SFRP5, DHRS7C, PAPPA2, FILIP1L, SAMD11, CDH1, CTSW, MPZL2, CHST15, DPP4, OR51E1, CCDC69,
SLAMF9, THBS2, KDM1B, TNK1, HCAR1, PDGFRL, FOXC2, ANTXR2, GORASP2, PRG4, POLA2, C1QTNF3, PLBD1, GXYLT2, NNMT, SCARA5, TNFRSF10B, MSH5, BUB1B, ADGRG3, SPINK8, EYA4, PCOLCE2, C1QTNF7, CRTC2,
PDLIM1, IFITM2, PON3, DHX38, GSAP, ITGA10, CPVL, TRIM25, SNED1, KCNH3

Low expression (27):
- TAF12 (TATA-box binding protein associated factor 12)
- MCM10 (minichromosome maintenance 10 replication initiation factor)
- NTHL1 (nth like DNA glycosylase 1)
- STEAP4 (STEAP4 metalloreductase)
- FAAP24 (FA core complex associated protein 24)
- IL1B (interleukin 1 beta)
- GLIPR1 (GLI pathogenesis related 1)
- FXYD2 (FXYD domain containing ion transport regulator 2)
- DCTPP1 (dCTP pyrophosphatase 1)
- SCIN (scinderin)
- CGAS (cyclic GMP-AMP synthase)
- CEP55 (centrosomal protein 55)
- SLC10A6 (solute carrier family 10 member 6)
- WNT2 (Wnt family member 2)
- CDC50B (cell division cycle 50 P4-ATPase accessory subunit B)
- MYCT1 (MYC target 1)
- TBX10 (T-box transcription factor 10)
- A4GALT (alpha 1,4-galactosyltransferase (P1PK blood group))
- HINT3 (histidine triad nucleotide binding protein 3)
- MALSU1 (mitochondrial assembly of ribosomal large subunit 1)
- ASF1B (anti-silencing function 1B histone chaperone)
- CYP1A1 (cytochrome P450 family 1 subfamily A member 1)
- MST1 (macrophage stimulating 1)
- BAK1 (BCL2 antagonist/killer 1)
- CDK6 (cyclin dependent kinase 6)
- KIF2C (kinesin family member 2C)
- SLC23A3 (solute carrier family 23 member 3)

Gene list: t54-hypothalamus_female_4w
rat tissue sample identified by [tissue]_[sex]_[age in weeks] (Molecular Transducers of Physical Activity Consortium)
